Organism: Danio rerio
Source: FishEnrichr library GO Biological Process GeneRIF
Set type: genes linked to the term through PubMed papers that mention both

Genes (14):
cfdp1, crispld2, cyp26b1, dcaf7, fras1, itga8, lrp5, med14, ostn, pcgf1, scfd1, smarca4a, tapt1b, zic2a

Gene set: embryonic cranial skeleton morphogenesis (GO:0048701)
